Transcription factor: ZNF93 (zinc finger protein 93)
Species: Homo sapiens
Database: ChEA3 tissue library, muscle
Content: genes co-expressed with the factor in samples of this tissue

Co-expressed genes (300):
ZNF43, ZNF486, ZNF682, ZNF85, ZNF681, RP11-255H23.2, ZNF195, ZNF254, ZNF737, ZNF107, ZNF876P, ZNF708, ZNF813, ZNF826P, ZNF28, ZNF626, XKR5, ATF7IP2, ZNF92, ZNF714, ZNF675, RANBP17, ZC3H12B, TMEM67, RP11-52B19.10,
DDX18, CTD-2561J22.2, ZNF260, GGNBP1, ZNF90, KCNAB3, UGT2B15, ZNF430, ANKRD62, PRLHR, SPECC1, ADAM3A, SRSF12, AKR1D1, PROSER3, CORO2A, WNK3, ZC3H14, GPR26, ZNF320, ZNF257, ANKRD30B, TMSB4Y, AC017081.1, AC017081.3,
ACOXL, AP005901.1, DNAH9, SPATA31C1, ZFP82, AL023875.1, ERICH3, CTD-2010I16.1, CIBAR1P2, PPHLN1, RP5-1063M23.3, NEK5, HSPA8P4, AF111168.1, ZNF124, ESCO2, CFHR3, AC105339.1, STMND1, TPM4P1, FFAR1, CEP78, ZNF66, ZNF8, SDR42E1,
ZNF726, ZNF701, KCNG4, GRAMD4P7, EEF1A1P32, CBX5, CTD-2270N23.1, PCDHB9, PIPSL, POTEI, ACER3, SKA1, RPL19P20, EEF1A1P25, LCN15, SPATA31A7, EEF1A1P19, AC027612.3, ZNF141, NPM1P27, HNRNPA1P14, AP006285.1, AP006285.2, MS4A10, WDR41,
MPHOSPH9, FBXO36, ZNF157, EEF1A1P14, NOTO, EEF1B2P7, ZNF850, ECT2L, ZNF69, EEF1A1P4, GAPDHP72, HSPD1P1, CEP41, HNRNPA1P50, ZNF724, RP11-259P15.3, HERC2P4, RP11-480I12.9, PDCD6IPP2, RPL5P4, OR4F13P, ZFP42, ZNF616, HADHAP1, DDX25,
ZNF382, ADGRE4P, RPL5P9, KIAA1958, DIRAS2, PMCHL1, HMGB1P39, TJP1, HNRNPA1P35, ZNF624, RPL23AP58, ATP5F1AP3, RPL7P11, AC009245.3, PCDHB13, ZNF321P, ASXL3, GAPDHP25, ZNF660, EIF4BP5, TRNT1, ATG10, USP6NL, YWHAEP5, RP11-328C8.2,
ZNF678, NDE1P2, ZNF492, ACTG1P12, RPS4XP1, PRR19, RP11-526A4.1, PLEKHA5, MED17, CCDC27, YBX1P10, GAPDHP60, CFAP221, GSTCD, MOGAT3, HSP90AB4P, TMEM78, MAP3K15, ARHGEF9, TEX10, HNRNPA1P16, TMPRSS11BNL, HSP90B2P, GAPDHP70, PARPBP,
HSPD1P11, TPM3P6, N4BP2, POU5F1B, TBC1D30, AC111200.2, PARP11, PADI1, UBE3AP2, ACKR2, RPSAP47, AMD1P4, VWA5B1, RPL5P23, SANBR, KLK10, ZNF649, TNPO1P1, RPL5P30, BTF3P12, RPL13AP3, AARD, LCTL, RPL5P24, ACTG1P4,
AC010240.2, RP11-295P9.2, TPT1P10, POTEH, NPM1P26, CASP16P, HMGB1P14, NPM1P25, BMS1P8, CTA-351J1.1, RP11-280O24.3, NPM1P29, NPM1P37, CBL, CCT8P1, DBIL5P2, HMGB1P11, AC019181.3, NUCLEOLINP1, EEF1B2P4, PCDHA9, RPL7P52, IPO8P1, RP11-275F13.3, RPSAP6,
HNRNPA1L2, ZNF578, RP11-570L14.1, STXBP4, ATP5PDP4, BICDL1, INSL3, SEC14L1P1, RSPH3, HMGB1P3, RP11-294O2.1, RP11-643G16.4, SKP1P1, RPL23AP32, RP11-583F2.1, RP11-767N6.2, RPSAP21, REST, EIF4A2P3, PRAM1, RP11-278C7.1, ADGRV1, RAB11FIP4, AICDA, ST13P13,
HAMP, RP11-64K7.1, EEF1A1P30, RPL10AP1, HSPA8P14, EEF1B2P1, ZSCAN12, NETO1, HERC2P10, SPMIP5, RNF222, TTC6, EEF1GP3, CCDC88A, HMGB1P8, SENP1, GAPDHP69, RPL23AP18, SLC25A3P2, CEP295, ATP1B1P1, RPL7AP60, HSPA8P1, HNRNPA1P53, EPB41L4A,
ABCC11, AC064850.4, GABRB3, RP1-145M24.1, TNPO1P2, RP11-364B6.2, RPS4XP14, HNRNPLP2, RP11-216N14.7, AC000089.3, RPL10L, RP11-144C15.2, ZNF90P3, AC010412.1, AC022405.1, RPS7P11, RP11-577H5.1, RP11-133N21.7, GAPDHP61, ZNF208, RP11-467H10.1, ATP5F1AP2, AC017035.2, TRAPPC2, KIF2A
